Organism: Bos taurus
Source: Gene Ontology annotations
Aspect: molecular function
Evidence codes: IBA biological aspect of ancestor; IEA electronic annotation; ISS sequence or structural similarity

Genes annotated directly (5):
- ABHD14B (abhydrolase domain containing 14B): enables, ISS; IEA
- BLOC1S1 (biogenesis of lysosomal organelles complex 1 subunit 1): enables, ISS
- ESCO1 (establishment of sister chromatid cohesion N-acetyltransferase 1): enables, IBA; IEA
- GTF2B (general transcription factor IIB): enables, IEA; ISS
- NAA50 (N-alpha-acetyltransferase 50, NatE catalytic subunit): enables, ISS; IBA

Genes annotated directly: enables, IEA (15):
KAT6B KAT2A KAT7 CLOCK KAT2B NCOA3 NCOA1 EP300 KAT8 CREBBP NAA60 HAT1 KAT5 KAT6A MCM3AP

Further genes annotated to more specific terms (14):
- MEAF6 (MYST/Esa1 associated factor 6)
- PHF10 (PHD finger protein 10)
- ATAT1 (alpha tubulin acetyltransferase 1)
- ING3 (inhibitor of growth family member 3)
- JADE1 (jade family PHD finger 1)
- TAF1 (TATA-box binding protein associated factor 1)
- GTF3C4 (general transcription factor IIIC subunit 4)
- TAF9 (TATA-box binding protein associated factor 9)
- NAA40 (N-alpha-acetyltransferase 40, NatD catalytic subunit)
- BRPF1 (bromodomain and PHD finger containing 1)
- ING4 (inhibitor of growth family member 4)
- KAT14 (lysine acetyltransferase 14)
- BRPF3 (bromodomain and PHD finger containing 3)
- ATF2 (activating transcription factor 2)

GO term: protein-lysine-acetyltransferase activity
Catalysis of the reaction: L-lysyl-[protein] + acetyl-CoA = N6-acetyl-L-lysyl-[protein] + CoA + H+.
Identifier: GO:0061733
Synonyms: peptide-lysine-acetyltransferase activity; peptide-lysine-N-acetylase activity; peptide-lysine-N-acetyltransferase activity; protein acetylase activity; protein acetyltransferase activity; protein-lysine-N-acetylase activity
Parent terms: is a protein N-acetyltransferase activity
Child terms with annotated genes: histone acetyltransferase activity (28); tubulin N-acetyltransferase activity (1)
